PD232814
Homo sapiens, Probes & Drugs

Targets (9):
- APAF1 (apoptotic peptidase activating factor 1): biochemical pActivity 5.03
- APBA1 (amyloid beta precursor protein binding family A member 1): biochemical pActivity 5.1
- CACNA1B (calcium voltage-gated channel subunit alpha1 B): biochemical pActivity 5.1
- KMT2A (lysine methyltransferase 2A): biochemical pActivity 4.4
- MEN1 (menin 1): biochemical pActivity 4.4
- POLB (DNA polymerase beta): biochemical pActivity 5.8
- PTPN12 (protein tyrosine phosphatase non-receptor type 12): biochemical pActivity 5.95
- PTPN22 (protein tyrosine phosphatase non-receptor type 22): biochemical pActivity 5.43
- PTPN7 (protein tyrosine phosphatase non-receptor type 7): biochemical pActivity 5.42
